Organism: Drosophila melanogaster
Source: Gene Ontology annotations
Aspect: molecular function
Evidence codes: IEA electronic annotation; ISS sequence or structural similarity

Genes annotated directly (1):
- Gabat (gamma-aminobutyric acid transaminase): enables, IEA; ISS

GO term: (S)-3-amino-2-methylpropionate:2-oxoglutarate transaminase activity
Catalysis of the reaction: (S)-3-amino-2-methylpropanoate + 2-oxoglutarate = 2-methyl-3-oxopropanoate + L-glutamate.
Identifier: GO:0047298
Synonyms: (S)-3-amino-2-methylpropionate aminotransferase activity; (S)-3-amino-2-methylpropionate transaminase activity
Parent terms: is a transaminase activity
